Organism: Candida albicans SC5314
Source: Gene Ontology annotations
Aspect: biological process
Evidence codes: IEA electronic annotation

Genes annotated directly: acts upstream of or within, IEA (6):
- ARC18 (Arc18p)
- BEM1 (phosphatidylinositol-3-phosphate-binding protein)
- CDC24 (Rho family guanine nucleotide exchange factor)
- CDC42 (Rho family GTPase)
- KIN2 (serine/threonine protein kinase)
- RAS1 (Ras family GTPase)

GO term: establishment or maintenance of cell polarity regulating cell shape
Any cellular process that results in the specification, formation or maintenance of a polarized intracellular organization or cell growth patterns that regulate the shape of a cell.
Identifier: GO:0071963
Parent terms: is a establishment or maintenance of cell polarity; is a regulation of cell shape
